PD013914
Homo sapiens, Probes & Drugs

Targets (4):
- CYP3A4 (cytochrome P450 family 3 subfamily A member 4): biochemical pActivity 4.4
- KMT2A (lysine methyltransferase 2A): biochemical pActivity 4.4
- MEN1 (menin 1): biochemical pActivity 4.4
- ALOX15 (arachidonate 15-lipoxygenase): biochemical pActivity 5.0
